Organism: Macaca mulatta
Source: Gene Ontology annotations
Aspect: biological process
Evidence codes: IEA electronic annotation

Genes annotated directly (1):
- KCNQ1 (potassium voltage-gated channel subfamily Q member 1): involved in, IEA

GO term: corticosterone secretion
The regulated release of corticosterone into the circulatory system. Corticosterone is a 21-carbon steroid hormone of the corticosteroid type produced in the cortex of the adrenal glands.
Identifier: GO:0035934
Parent terms: is a organic hydroxy compound transport; is a glucocorticoid secretion
